NFIA (nuclear factor I A)
Homo sapiens, ChEA3 tissue library, endocrine glands

Content: genes co-expressed with the factor in samples of this tissue

Co-expressed genes (300):
TRIM2 TNS1 CLN5 RAPH1 VPS13D RALGAPA2 BLTP1 SETBP1 SASH1 AP000857.2 TMT1A ARID1B SESN3 TIMP3 ABLIM1 SYNE2 ZBTB20 SETX SPTLC3 CYBRD1 ADD3 WDR72 GLUL STARD13 PLA2R1
HECTD4 PARM1 RREB1 RP11-114N19.5 TRMT9B TNRC6B FBXO15 RPS26P21 AR HECTD1 DMXL1 LRP1B SNED1 MYO9A NEBL ARHGAP31 CFLAR PTPRS ZNF804B LRP2 BCL2 UTRN MAGI1 VPS13C LIFR
GOLGB1 RYR2 COL4A4 UBR3 NR3C2 POLI SPG11 CRYBG3 TFCP2L1 PTPN4 AC003989.4 CPLANE1 KIAA1671 SLC20A2 WDR7 PCM1 STOX2 SSR1P1 DNAH7 FOCAD LRIG1 SLC26A7 HERC1 DOCK1 HLF
BMPR1A CHD6 LCLAT1 LIPG EPHA3 APBB2 AC124312.1 FAM53B RPL17P3 USP34 SORL1 MRTFB SCUBE3 ARAP2 BMP8A RALGAPA1 MTR SORBS2 PREX2 SORT1 SMAD4 AFF1 RP11-848G14.5 RP11-528A10.2 GALNT17
DDX10P1 YBX1P3 IRS4 PBX1 GARIN6 MYCBP2 ELMO1 AXIN2 THADA RANBP2 CDON AKAP13 ZFYVE9 USP54 RP11-1J11.1 NOPCHAP1 KY FAT4 ACOT11 CCDC85A KIAA0825 SLA HIPK3 HERC2 PATJ
BIRC6 TSHR KDR CTD-2182N23.1 PARP8 PLEKHH1 RP11-1007J8.1 PLSCR4 SHPRH ADAM32 WWOX SNTB2 TIGD1 STXBP5L ITPR1 ERVW-1 KMT2C B4GALNT2 FGD6 PHB1P6 ZNF507 RP11-712B9.6 EFCAB6 AC006994.1 CYP51A1P3
N4BP2 TASOR ZNF471 FER MED13L SLC5A3 TEX47 NSD1 RP11-289A15.1 SLC1A1 RNF144B MON2 PFKFB2 HLA-DPB2 RP11-124L9.2 KLF9 COL4A3 DOCK5 LRP8 KRT19P2 GSN BBS9 PRSS48 MTND1P21 UNC5C
SZT2 ADGRA3 CCNL2P1 AC069063.1 ALMS1 AAK1 DICER1 ELOA3P PTPRG RP11-277I20.2 MYO5C ZNF148 SACK1B AMELX FBXO25 RPL12P20 PTPRB RP11-95P9.1 KDM4B NCOR1 HTR1DP1 FCRL5 KLF13 GTF2IRD2B PRDM11
PKHD1L1 RABGAP1L AC003989.3 PRTG NFIB RP11-677M14.6 RP11-320P11.1 ZBTB16 KLHL3 PPP1R8P1 FCGBP KANK1 NMNAT1P1 RP11-220I1.4 RAB11FIP1P1 MTND4LP9 SMAD2 PPP6R3 PTPN13 BMP8B ZNF652 MAB21L2 IYD ST3GAL1 CAPS2
NPNT AC117947.1 CAPN7 CREB3L2 FGFR2 ASAH1 IPCEF1 DDHD1 CMAHP N4BP2L2 LTBP2 DEPTOR SLC4A4 ZBTB7C ATP8A1 ZYG11B RP11-95J11.1 GRHL2 RP11-98J23.1 MAGI3 SH3BGRL2 OR2A3P ALPK1 FYCO1 SPATA6
EPB41L5 JADE1 RP11-476C8.2 MAP3K2 TG UBE2CP1 TACC1 RBM47 ZNF859P IRS1 OR2AO1P ADGRL2 AC093826.1 ANKRD30BL RP11-482L11.1 GTF2I WDFY3 CCDC7 PWWP3B STK33 RPL17P17 AF196972.3 RP11-73M18.11 GLG1 BNIP3P42
SMAD6 ITGA9 TMEM245 DNAAF9 NDUFA3P2 RFTN1 DOP1A LRIG3 RP11-384A12.1 TENM4 SPARCL1 AHCYL2 NBEAL1 ACADL RP11-299A16.1 CHCHD4P5 ACACB C2CD5 HINT2P1 FOXE1 ERCC6 SYNE1 BPTF SNRPGP18 RP11-56H7.2
